MPO Gene-Phenotype Associations
Organism: Mus musculus (genes given as human orthologs)
Source: Harmonizome
observed phenotypes of transgenic mice collected from mouse phenotyping studies

ARSB, ESR2, GALNS, GUSB, IDUA (increased urine glycosaminoglycan level)
GLI2, IFT172 (small esophagus; reduced size of the part of the digestive canal through which food passes from the pharynx to the stomach (Mammalian Phenotype Ontology, MP_0010880))
CD46 (increased susceptibility to induced choroid neovascularization; increased rate or amount of new growth of new, abnormal blood vessels that originate in the choroid through a break in the Bruch membrane into the sub-retinal pigment epithelium or subretinal space and may result in visual loss as a result of chemical or mechanical manipulation (e.g. laser-induced trauma) (Mammalian Phenotype Ontology, MP_0011557))
APAF1, CHUK, DLX5, GSC, MN1, TBX22 (abnormal vomer bone morphology; any structural anomaly of the triangular flat bone of the nasal septum (Mammalian Phenotype Ontology, MP_0000098))
SCD, TRAF6 (small perianal sebaceous gland; decreased size of the modified holocrine gland that is part of the pilosebaceous unit of a hair located in the area around the anus; each of the specialized large hair follicles that surround and form a network around the anus has a pair of large sebaceous glands that empty into the follicle; perianal glands may function as scent glands (Mammalian Phenotype Ontology, MP_0013382))
SOX10 (decreased melanocyte number; reduced number of the cells that produce pigment (Mammalian Phenotype Ontology, MP_0012023))
AIRE, CSTB, TDRD7 (uveitis)
GLI2, ZFPM2 (absent right lung accessory lobe; absence of the right lung lobe which lies against the diaphragm and has a considerable volume residing in the left hemi-thorax (Mammalian Phenotype Ontology, MP_0010824))
ARSG, CSF1 (abnormal perivascular macrophage morphology; any structural anomaly of macrophages that line the small blood vessels (Mammalian Phenotype Ontology, MP_0008242))
ARSB, HEY2, IDUA (mitral valve regurgitation)
CEP290, GPC3, TGFB2 (inlet ventricular septal defect; .A ventricular septal defect that involves the inlet of the right ventricular septum immediately inferior to the AV valve apparatus. (Human Phenotype Ontology, HP_0011622))
HOXA5, LOX, NKX2-1 (impaired branching involved in respiratory bronchiole morphogenesis; partial or complete failure of the process in which the branched structure of the respiratory bronchioles are generated (Mammalian Phenotype Ontology, MP_0011034))
AGTR2, COL5A3, E2F1, PDX1, SIK3, SLC2A2 (decreased pancreas weight; reduction in the average weight of the organ that secretes pancreatic juice into the duodenum and secretes glucagon and insulin into the bloodstream (Mammalian Phenotype Ontology, MP_0009109))
DPT, LUM, TGFB2 (abnormal posterior stroma morphology; any structural anomaly of the posterior segment of the lamellated connective tissue layer of the cornea (Mammalian Phenotype Ontology, MP_0003094))
CNR1, HPGD (early parturition; the process of labor and delivery in female animals occurs earlier in gestation than expected (Mammalian Phenotype Ontology, MP_0012009))
MEN1, NBN, PTEN, RET (increased thyroid adenoma incidence; greater than the expected number of a benign epithelial neoplasm with a glandular organization arising in the thyroid gland, occurring in a specific population in a given time period (Mammalian Phenotype Ontology, MP_0003496))
ATAD5, TP53, TRIM62 (increased spindle cell carcinoma incidence; greater than the expected number of a highly malignant variant of squamous cell carcinoma, occurring in a specific population in a given time period; spindle cell carcinoma shows biphasic proliferation of conventional SCC component and malignant spindle shape cells with sarcomatous appearance (Mammalian Phenotype Ontology, MP_0010367))
CHRNA9, KCNMA1, PARP1 (decreased susceptibility to noise-induced hearing loss; less than normal reduction in hearing sensitivity following exposure to acute noise that is injurious to the cochlea (Mammalian Phenotype Ontology, MP_0004925))
ALDH1A3 (ethmoturbinate hypoplasia; underdevelopment or reduced size, usually due to a reduced number of cells, of the conchae of the ethmoid bone which occupy the caudal part of the nasal fossae and form the lateral and superior portions of the turbinate bones in mammals (Mammalian Phenotype Ontology, MP_0008972))
EMX2, MYCN, OSR1 (gonadal ridge hypoplasia; underdevelopment or reduced size of the elevation of thickened mesothelium and underlying mesenchyme found on the ventromedial border of the embryonic mesonephros, usually due to reduced cell number; normally, primordial germ cells become embedded in it, establishing it as the primordium of the testis or ovary (Mammalian Phenotype Ontology, MP_0011412))
FGFR2, PAX1, PDGFRA, TBX15 (abnormal acromion morphology; any structural anomaly of the lateral end of the spine of the scapula which projects as a broad flattened process and articulates with the clavicle, and forms the point of the shoulder (Mammalian Phenotype Ontology, MP_0004345))
FSHR (increased gonadotroph cell number; greater number of the anterior pituitary cells that can produce both follicle stimulating hormone (FSH) and luteinizing hormone (LH) (Mammalian Phenotype Ontology, MP_0008334))
SLC30A3 (abnormal brain zinc level; any anomaly in the amount of zinc present in mammalian brain tissue, where 5-15 percent of total zinc is concentrated in synaptic vesicles in a subset of glutamatergic neurons; histochemically reactive zinc is present in many regions of the central nervous system and is especially abundant in the hippocampus (Mammalian Phenotype Ontology, MP_0009616))
ARID1A, FOXC2, HSD17B12, PKNOX1 (abnormal pluripotent precursor cell morphology/development; any structural anomaly of the cells that give rise to most types of cells necessary for fetal development (Mammalian Phenotype Ontology, MP_0002399))
CXCL13, ID2, NFKB2, TRAF6 (decreased lymph node number; fewer than the normal number of lymph nodes (Mammalian Phenotype Ontology, MP_0002219))
WNT4 (absent ovary capsule; missing the tough, fibrous capsule surrounding each ovary (Mammalian Phenotype Ontology, MP_0013312))
CPE, NKX6-3 (decreased circulating gastrin level; reduced concentration in the blood of polypeptide hormones secreted by the pyloric-antral mucous lining of the stomach that induces the secretion of gastric juice by the parietal cells of the gastric glands; they also occur in the central nervous system where they are presumed to be neurotransmitters (Mammalian Phenotype Ontology, MP_0004732))
PHEX (abnormal fibrocartilage morphology; any structural anomaly of the nonvascular, resilient, flexible connective tissue containing thick bundles of collagenous fibers; found primarily in intervertebral disks (Mammalian Phenotype Ontology, MP_0006431))
ETV1, NTF3 (abnormal golgi tendon organ morphology; any structural anomaly of the sensory organ in muscle that is involved in regulating muscle tension (Mammalian Phenotype Ontology, MP_0000999))
FOXC2 (abnormal multipotent stem cell morphology; any structural anomaly of the specialized cells that are committed to giving rise to cells with particular functions (Mammalian Phenotype Ontology, MP_0002400))
